# Endochondral ossification

Organism: Homo sapiens
Source: Harmonizome dataset WikiPathways Pathways 2024
Set type: pathway
Association: protein-pathway associations from curated pathways
Measurement: association by literature curation

Replacement ossification wherein bone tissue replaces cartilage. (Gene Ontology, GO_0001958)

Genes (63):
ACAN, ADAMTS1, ADAMTS4, ADAMTS5, AKT1, ALPL, BMP6, BMP7, BMPR1A, CAB39, CALM1, CDKN1C, CHST11, COL10A1, COL2A1, CST5, CTSV, DDR2, ENPP1, FGF18, FGF2, FGFR1, FGFR3, FRZB, GH1,
GHR, GLI3, HDAC4, HMGCS1, IFT88, IGF1, IGF1R, IGF2, IHH, KIF3A, MEF2C, MGP, MMP13, MMP9, NKX3-2, PLAT, PLAU, PRKACA, PTCH1, PTH, PTH1R, PTHLH, RUNX2, RUNX3, SCIN,
SERPINH1, SLC38A2, SOX5, SOX6, SOX9, SPP1, STAT1, STAT5B, TGFB1, TGFB2, THRA, TIMP3, VEGFA

Link: https://www.wikipathways.org/pathways/WP474.html
